# GO0051488 activation of anaphase promoting complex activity

Organism: Homo sapiens
Source: miEAA, miRWalk GO mature

microRNAs (26):
hsa-miR-124-3p, hsa-miR-140-3p, hsa-miR-149-5p, hsa-miR-15a-5p, hsa-miR-16-5p, hsa-miR-17-5p, hsa-miR-188-5p, hsa-miR-18a-5p, hsa-miR-192-5p, hsa-miR-193b-3p, hsa-miR-196a-5p, hsa-miR-20a-5p, hsa-miR-215-5p, hsa-miR-23b-3p, hsa-miR-24-3p, hsa-miR-26b-5p, hsa-miR-30a-5p, hsa-miR-324-5p, hsa-miR-34a-5p, hsa-miR-484, hsa-miR-615-3p, hsa-miR-671-5p, hsa-miR-744-5p, hsa-miR-92a-3p, hsa-miR-93-3p,
hsa-miR-941
